Metastatic hepatocellular carcinoma
Homo sapiens, DisGeNET, all sources

UMLS: C0744869
Class: Neoplastic Process

Score below 0.1, mostly text-mined (29):
- SPP1 (secreted phosphoprotein 1)
- EZR (ezrin)
- AFP (alpha fetoprotein)
- ALB (albumin)
- ANXA7 (annexin A7)
- CEACAM5 (CEA cell adhesion molecule 5)
- CEACAM3 (CEA cell adhesion molecule 3)
- CEACAM7 (CEA cell adhesion molecule 7)
- CCR1 (C-C motif chemokine receptor 1)
- G6PC1 (glucose-6-phosphatase catalytic subunit 1)
- HSPB1 (heat shock protein family B (small) member 1)
- HSPB2 (heat shock protein family B (small) member 2)
- CD82 (CD82 molecule)
- MMP9 (matrix metallopeptidase 9)
- NOTCH1 (notch receptor 1)
- PDGFRA (platelet derived growth factor receptor alpha)
- PSG2 (pregnancy specific beta-1-glycoprotein 2)
- CCL15 (C-C motif chemokine ligand 15)
- SDC1 (syndecan 1)
- SNAI1 (snail family transcriptional repressor 1)
- STAT3 (signal transducer and activator of transcription 3)
- ADAM17 (ADAM metallopeptidase domain 17)
- TGFB1 (transforming growth factor beta 1)
- HSPB3 (heat shock protein family B (small) member 3)
- DKK1 (dickkopf Wnt signaling pathway inhibitor 1)
- STK26 (serine/threonine kinase 26)
- PARP10 (poly(ADP-ribose) polymerase family member 10)
- UBE2J2 (ubiquitin conjugating enzyme E2 J2)
- MIR30A (microRNA 30a)
